GO term: protein de-ADP-ribosylation
Species: Danio rerio
Database: Gene Ontology annotations
Description: The process of removing one or more ADP-ribose residues from a protein.
Identifier: GO:0051725
Synonyms: poly(ADP-ribose) removal from protein; protein amino acid de-ADP-ribosylation; protein poly(ADP-ribose) catabolic process; protein poly(ADP-ribose) catabolism; protein poly(ADP-ribose) degradation; protein poly(ADP-ribose) hydrolysis
Parent terms: is a protein modification process
Child terms with annotated genes: peptidyl-serine ADP-deribosylation (1)
Aspect: biological process
Evidence codes: IEA electronic annotation

Genes annotated directly (1):
- adprhl1 (ADP-ribosylhydrolase like 1): involved in, IEA

Further genes annotated to more specific terms (1):
adprs
